Organism: Homo sapiens
Source: Harmonizome
Sets of proteins participating in pathways from Reactome, updated for 2024

## NTF3 activates NTRK2 (TRKB) signaling
Genes: NTF3, NTRK2

## Signaling by cytosolic PDGFRA and PDGFRB fusion proteins
Genes: FIP1L1, STRN, WDR48

## RUNX1 regulates estrogen receptor mediated transcription
Genes: AXIN1, CBFB, ESR1, GPAM, KCTD6, RUNX1

## Regulation of TP53 Expression
Genes: PRDM1, TP53

## COX reactions
Genes: PTGS1

## SMAD4 MH2 Domain Mutants in Cancer
Genes: SMAD2, SMAD3, SMAD4

## Interleukin-38 signaling
Genes: IL38, IL1RAPL1, IL36R, MAPK8

## OADH complex synthesizes glutaryl-CoA from 2-OA
Genes: DHTKD1, DLD, DLST

## Metabolism of serotonin
Genes: ALDH2, MAOA

## Adenosine P1 receptors
Genes: ADORA1, ADORA2A, ADORA2B, ADORA3

## Muscarinic acetylcholine receptors
Genes: CHRM1, CHRM2, CHRM3, CHRM4, CHRM5

## gilteritinib-resistant FLT3 mutants
Genes: FLT3

## Activation of AKT2
Genes: AKT2, PDPK1, THEM4, TRIB3

## BDNF activates NTRK2 (TRKB) signaling
Genes: BDNF, NTRK2

## Signalling to p38 via RIT and RIN
Genes: BRAF, NGF, NTRK1, RIT1, RIT2

## Activation of Na-permeable kainate receptors
Genes: GRIK1, GRIK2

## NFG and proNGF binds to p75NTR
Genes: NGF, NGFR, SORCS3

## Loss of Function of SMAD4 in Cancer
Genes: SMAD2, SMAD3, SMAD4

## Formation of xylulose-5-phosphate
Genes: AKR1A1, CRYL1, DCXR, SORD, XYLB

## Signaling by RAS GAP mutants
Genes: HRAS, KRAS, NRAS

## TRAF3 deficiency - HSE
Genes: TICAM1, TLR3, TRAF3

## Mtb iron assimilation by chelation
Genes: LTF

## Formation of editosomes by ADAR proteins
Genes: ADAR, ADARB1

## PTK6 promotes HIF1A stabilization
Genes: EGFR, GPNMB, HBEGF, HIF1A, LRRK2, PTK6

## Intracellular oxygen transport
Genes: CYGB, MB, NGB

## ATF6B (ATF6-beta) activates chaperones
Genes: ATF6B, HSPA5, MBTPS1, MBTPS2

## Maturation of spike protein_9683686
Genes: CANX, GANAB, MGAT1, MOGS, PRKCSH

## Classical Kir channels
Genes: KCNJ12, KCNJ14, KCNJ2, KCNJ4

## Attachment and Entry_9678110
Genes: ACE2, CTSL, TMPRSS2, VCP

## Cam-PDE 1 activation
Genes: CALM1, PDE1A, PDE1B, PDE1C


Collection: Reactome Pathways 2024
